# intrahepatic cholestasis

Organism: Homo sapiens
Source: Rat Genome Database disease ontology annotations
Evidence codes: EXP inferred from experiment; IAGP association of genotype and phenotype; IDA direct assay; IEP expression pattern; ISO sequence orthology; ISS sequence or structural similarity

A cholestasis characterized by impairment of the bile flow caused by obstruction located in liver.

Genes annotated directly (21):
- ENTPD1 (ectonucleoside triphosphate diphosphohydrolase 1): ISO PMID:11383876
- HSD3B7 (hydroxy-delta-5-steroid dehydrogenase, 3 beta- and steroid delta-isomerase 7): IAGP PMID:12679481
- CXCL2 (C-X-C motif chemokine ligand 2): ISO PMID:18364083
- JAG1 (jagged canonical Notch ligand 1): IAGP from ClinVar PMID:11139247
- NR1H4 (nuclear receptor subfamily 1 group H member 4): ISO PMID:15644430
- NR0B2 (nuclear receptor subfamily 0 group B member 2): ISO PMID:18578998
- SLC22A2 (solute carrier family 22 member 2): ISO PMID:19002567
- LTC4S (leukotriene C4 synthase): ISO PMID:31115536
- MAFG (MAF bZIP transcription factor G): EXP from CTD PMID:20146260
- AP1S1 (adaptor related protein complex 1 subunit sigma 1): EXP from CTD PMID:23423674
- IL17F (interleukin 17F): treatment, ISO PMID:28646179
- CXCL8 (C-X-C motif chemokine ligand 8): IEP PMID:24493287
- MAF (MAF bZIP transcription factor): EXP from CTD PMID:20146260
- EGR1 (early growth response 1): EXP from CTD PMID:18364083
- MIR27A (microRNA 27a): ISO PMID:25226451
- TJP2 (tight junction protein 2): EXP from CTD PMID:24614073
- ATP8B1 (ATPase phospholipid transporting 8B1): EXP from CTD PMID:18379143; IAGP from ClinVar; IAGP from ClinVar PMID:10323248; 51 more | susceptibility, IAGP PMID:9500542
- CYP2E1 (cytochrome P450 family 2 subfamily E member 1): ISO PMID:29404441
- ABCB4 (ATP binding cassette subfamily B member 4): IAGP from ClinVar; IAGP from ClinVar PMID:11313315; IAGP from ClinVar PMID:11313316; 115 more | treatment, IDA PMID:30935993
- ABCB11 (ATP binding cassette subfamily B member 11): EXP from CTD PMID:18049162; IAGP from ClinVar; IAGP from ClinVar PMID:10579978; 104 more | susceptibility, IAGP PMID:9806540
- SLC22A1 (solute carrier family 22 member 1): ISO PMID:19002567

Further genes annotated to more specific terms (124):
- FOXP3 (forkhead box P3)
- CPEB1 (cytoplasmic polyadenylation element binding protein 1)
- DNASE1 (deoxyribonuclease 1)
- SLC4A2 (solute carrier family 4 member 2)
- JAK2 (Janus kinase 2)
- ZC3H12A (zinc finger CCCH-type containing 12A)
- LEP (leptin)
- HIF1A (hypoxia inducible factor 1 subunit alpha)
- AMACR (alpha-methylacyl-CoA racemase)
- VDR (vitamin D receptor)
- NOS2 (nitric oxide synthase 2)
- UBD (ubiquitin like modifier D)
- SPINT1 (serine peptidase inhibitor, Kunitz type 1)
- CTLA4 (cytotoxic T-lymphocyte associated protein 4)
- ACE (angiotensin I converting enzyme)
- ABCG2 (ATP binding cassette subfamily G member 2 (JR blood group))
- CD80 (CD80 molecule)
- PSKH1 (protein serine kinase H1)
- USP53 (ubiquitin specific peptidase 53)
- MUC2 (mucin 2, oligomeric mucus/gel-forming)
- TNFRSF1A (TNF receptor superfamily member 1A)
- VPS33B (VPS33B late endosome and lysosome associated)
- TYK2 (tyrosine kinase 2)
- CCN2 (cellular communication network factor 2)
- IL1B (interleukin 1 beta)
- TLR9 (toll like receptor 9)
- SLC51A (solute carrier family 51 member A)
- NFE2L2 (NFE2 like bZIP transcription factor 2)
- MMP2 (matrix metallopeptidase 2)
- ROCK2 (Rho associated coiled-coil containing protein kinase 2)
- NSA2 (NSA2 ribosome biogenesis factor)
- TNF (tumor necrosis factor)
- KRT18 (keratin 18)
- LOX (lysyl oxidase)
- HAMP (hepcidin antimicrobial peptide)
- IL12RB1 (interleukin 12 receptor subunit beta 1)
- MAPK14 (mitogen-activated protein kinase 14)
- NR3C1 (nuclear receptor subfamily 3 group C member 1)
- KRT7 (keratin 7)
- SELL (selectin L)
- CXCL10 (C-X-C motif chemokine ligand 10)
- DENND1B (DENN domain containing 1B)
- IL12A (interleukin 12A)
- TGFB1 (transforming growth factor beta 1)
- CA1 (carbonic anhydrase 1)
- IL18 (interleukin 18)
- SPIB (Spi-B transcription factor)
- HLA-DQA1 (major histocompatibility complex, class II, DQ alpha 1)
- CDH5 (cadherin 5)
- MYO5B (myosin VB)
- CD14 (CD14 molecule)
- RPS6KB1 (ribosomal protein S6 kinase B1)
- ABCC2 (ATP binding cassette subfamily C member 2)
- CLEC16A (C-type lectin domain containing 16A)
- IL7R (interleukin 7 receptor)
- AQP4 (aquaporin 4)
- ABCA1 (ATP binding cassette subfamily A member 1)
- AGT (angiotensinogen)
- NOTCH2 (notch receptor 2)
- CPEB4 (cytoplasmic polyadenylation element binding protein 4)
- SLCO1C1 (solute carrier organic anion transporter family member 1C1)
- IL12B (interleukin 12B)
- CYGB (cytoglobin)
- HHIP (hedgehog interacting protein)
- KIF12 (kinesin family member 12)
- ZFYVE19 (zinc finger FYVE-type containing 19)
- MMP3 (matrix metallopeptidase 3)
- NFKB1 (nuclear factor kappa B subunit 1)
- FAS (Fas cell surface death receptor)
- KEAP1 (kelch like ECH associated protein 1)
- SPINT2 (serine peptidase inhibitor, Kunitz type 2)
- MSN (moesin)
- CD68 (CD68 molecule)
- NUP62 (nucleoporin 62)
- STAT4 (signal transducer and activator of transcription 4)
- MAS1 (MAS1 proto-oncogene, G protein-coupled receptor)
- ACE2 (angiotensin converting enzyme 2)
- RHOA (ras homolog family member A)
- IL4 (interleukin 4)
- IL10RA (interleukin 10 receptor subunit alpha)
- CA2 (carbonic anhydrase 2)
- IFNG (interferon gamma)
- PPARGC1A (PPARG coactivator 1 alpha)
- UTP4 (UTP4 small subunit processome component)
- LBR (lamin B receptor)
- LEPR (leptin receptor)
- IGFBP1 (insulin like growth factor binding protein 1)
- MMP9 (matrix metallopeptidase 9)
- CFTR (CF transmembrane conductance regulator)
- CXCL9 (C-X-C motif chemokine ligand 9)
- CENPB (centromere protein B)
- VCAM1 (vascular cell adhesion molecule 1)
- CXCR5 (C-X-C motif chemokine receptor 5)
- HMOX1 (heme oxygenase 1)
- NOS3 (nitric oxide synthase 3)
- MMEL1 (membrane metalloendopeptidase like 1)
- IL12RB2 (interleukin 12 receptor subunit beta 2)
- COL1A1 (collagen type I alpha 1 chain)
- REN (renin)
- RELA (RELA proto-oncogene, NF-kB subunit)
- DAG1 (dystroglycan 1)
- GCH1 (GTP cyclohydrolase 1)
- CCL5 (C-C motif chemokine ligand 5)
- MIR223 (microRNA 223)
- PDE5A (phosphodiesterase 5A)
- ICAM1 (intercellular adhesion molecule 1)
- MET (MET proto-oncogene, receptor tyrosine kinase)
- HDAC3 (histone deacetylase 3)
- SOD2 (superoxide dismutase 2)
- ICAM3 (intercellular adhesion molecule 3)
- VEGFA (vascular endothelial growth factor A)
- MIR21 (microRNA 21)
- SLC51B (SLC51 subunit beta)
- IL10 (interleukin 10)
- MAP3K14 (mitogen-activated protein kinase kinase kinase 14)
- CD3D (CD3 delta subunit of T-cell receptor complex)
- LOXL2 (lysyl oxidase like 2)
- MMP13 (matrix metallopeptidase 13)
- ENTPD2 (ectonucleoside triphosphate diphosphohydrolase 2)
- SEMA7A (semaphorin 7A (JohnMiltonHagen blood group))
- IL6 (interleukin 6)
- ALB (albumin)
- LSR (lipolysis stimulated lipoprotein receptor)
- CDKN1A (cyclin dependent kinase inhibitor 1A)

Identifier: DOID:1852
Synonyms: intrahepatic bile duct obstruction; Intrahepatic Biliary Stases; Intrahepatic Biliary Stasis; intrahepatic cholestases; neonatal intrahepatic cholestasis
Parent terms: is a cholestasis; is a liver disease
Child terms with annotated genes: progressive familial intrahepatic cholestasis (14); intrahepatic cholestasis of pregnancy (7); benign recurrent intrahepatic cholestasis (2); congenital bile acid synthesis defect 4 (1); primary biliary cholangitis (115); Alagille syndrome (2)
